Organism: Homo sapiens
Source: TFLink, small-scale evidence

Targets (1):
- KMT5A (lysine methyltransferase 5A): inferred by curator [TRRUST]; PMID 24423864, 29087512

Transcription factor: PRDM2 (PR/SET domain 2)
